# Fork head box transcription factors (FOX)

Organism: Drosophila melanogaster
Source: FlyBase gene groups

Members (19):
- CG32006 (uncharacterized protein)
- croc (crocodile)
- FoxP (Forkhead box P)
- fd59A (forkhead domain 59A)
- fd3F (forkhead domain 3F)
- slp1 (sloppy paired 1)
- fd102C (forkhead domain 102C)
- foxo (forkhead box, sub-group O)
- fd19B (forkhead domain 19B)
- Crg-1 (Circadianly Regulated Gene)
- fd96Cb (forkhead domain 96Cb)
- fd96Ca (forkhead domain 96Ca)
- jumu (jumeau)
- fkh (fork head)
- slp2 (sloppy paired 2)
- CHES-1-like (Checkpoint suppressor 1-like)
- bin (biniou)
- FoxL1 (Forkhead box L1)
- FoxK (Forkhead box K)

Identifier: FBgg0000750
Parent terms: subgroup of Helix-turn-helix transcription factors (HTH)
